Disease: parietal foramina
Species: Caenorhabditis elegans
Database: Alliance of Genome Resources disease annotations
Description: An inherited neural tube defect that is characterized by enlarged openings in the parietal bones of the skull, has material basis in mutation in the ALX4 gene or MSX2 gene.
Identifier: DOID:0060285
Synonyms: Caitlin marks; Catlin marks; Cranium Bifidum, Hereditary; Cranium Bifidum Occultum; Enlarged Parietal Foramina; foramina parietalia permagna
Parent terms: is a neural tube defect; is a Encephalocele
Evidence codes: IEA electronic annotation

Associated genes (3):
- alr-1 (Homeobox ARX homolog alr-1): implicated via orthology, IEA based on ALX4 (Hsa), Alx4 (Mmu)
- ceh-53 (Homeobox domain-containing protein): implicated via orthology, IEA based on ALX4 (Hsa)
- vab-15 (Homeobox protein vab-15): implicated via orthology, IEA based on MSX2 (Hsa), Msx2 (Mmu)
